Disease: nonepidermolytic palmoplantar keratoderma
Species: Homo sapiens
Database: GenCC gene-disease validity submissions
Identifier: MONDO:0006588

Genes (1):
- AQP5 (aquaporin 5): supportive (autosomal dominant, Orphanet) PMID:23830519
